Abnormal Nail Morphology (MP:0000579)
Mus musculus, Enrichr library KOMP2 Mouse Phenotypes 2022

Set type: genes associated with a phenotype
Resource: https://www.mousephenotype.org/

Genes (13):
Cdc34, Cd5l, Tmem127, Twist1, Fbn2, Fgf20, Sgip1, Sema3f, Prom2, Mks1, Tmem147, Dnase1l2, Pitx1
